positive regulation of granzyme B production
Rattus norvegicus, Gene Ontology annotations

Any process that activates or increases the frequency, rate, or extent of production of granzyme B.

Identifier: GO:0071663
Parent terms: is a positive regulation of production of molecular mediator of immune response; is a regulation of granzyme B production
Regulates: positively regulates granzyme B production
Aspect: biological process
Evidence codes: ISO sequence orthology

Genes annotated directly (2):
- Ptpn22 (protein tyrosine phosphatase, non-receptor type 22): involved in, ISO
- Xcl1 (X-C motif chemokine ligand 1): involved in, ISO
